ZNF555 (zinc finger protein 555)
Homo sapiens, ChEA3 tissue library, ovary

Content: genes co-expressed with the factor in samples of this tissue

Co-expressed genes (300):
CRYGN, KLF17P1, LRIG2, MTND2P12, RP11-20I6.1, RP11-790I12.3, CTD-2355J17.2, RP11-2L13.1, RP13-359K18.1, LL22NC03-84E4.13, KRTAP13-6P, RP11-438F14.10, CTD-3073N11.5, RP11-598F17.2, RP5-945F2.1, RP11-341G2.3, RP11-432M8.20, RP11-700E23.3, COX6B1P7, RP11-309H21.4, RPS27AP14, RP11-61K20.1, AC103563.6, LL22NC03-23C6.15, ZYXP1,
RP11-63N3.2, RP11-463J7.1, RP11-480D4.5, RP13-77O11.12, CTD-2026D23.1, RP11-521D12.4, RP11-693I21.1, PGBD4P4, XXYAC-YR12DB5.1, MAST1, CTD-2027G2.1, OR4R3P, RP11-78E6.1, MTCO3P41, CTD-2616J11.15, RP4-562D20.2, RP3-388N15.2, RP11-38O14.6, RP11-782E2.2, RP11-279O22.1, AP000567.27, RP11-75A5.1, RPP40P1, RP11-93K22.7, RPS3AP17,
RP11-321E2.11, AC011233.2, OR4U1P, RP11-569H17.1, AP000362.1, RPS29P26, TRAV15, CTA-125H2.3, OR2E1P, RP11-432M8.6, RP11-27G13.5, SNRPGP16, RP4-668E10.3, PPIAP17, RP11-370P15.1, AC139712.1, RPL7AP13, RP11-179G8.1, BTG3P1, RP11-384D10.1, SNRPFP3, CTD-2151L9.2, RP11-341A22.1, RP11-363E6.1, IGHVII-49-1,
RP11-107P7.2, RP11-726G23.3, IGLVIV-66-1, KRTAP19-10P, MTCO2P3, RP11-285A15.1, MTND3P24, DEFB106A, RP11-147B8.2, RP5-1033K19.2, MTND4LP25, RP13-577H12.3, RP1-60G11.1, RP11-228O6.2, RP11-192B18.1, IGKV3OR2-5, CTD-2526A2.6, RP11-432M8.21, NDUFA5P7, RP11-174C7.1, IGKV3-25, OR10AK1P, RP11-774G5.1, FTLP19, RP11-647P12.2,
RP11-275O18.1, RP11-21I4.4, HLA-DQB3, RP1-90J20.10, RP3-437C15.2, RP11-20E23.1, VN1R36P, RP11-557C9.3, RP11-73B8.3, RPL35AP12, RP11-467I20.4, RP11-790I12.4, AC007115.3, RP11-598G2.1, IGHV8-51-1, RP11-138C24.2, CALML4, RP11-443B9.1, RP4-655C5.7, MTCO3P30, RP11-453D21.1, RP11-483E23.7, CU104787.1, RP11-168J5.2, RP11-23A22.1,
RPS29P25, TRMT112P5, RP11-27G13.4, LL22NC03-84E4.8, OR4R1P, RP11-1299A16.1, RP11-193H5.9, RP11-28O3.1, RP11-822P1.1, RP11-89M20.1, IGHVII-1-1, IGLVVII-41-1, RP11-265D19.8, IGLVI-42, OR5BM1P, RP11-5K16.3, RP11-169E6.3, AC097463.2, IGHVIII-25-1, IGKV2-19, RP11-541G7.4, RP5-1051D14.2, RP3-380C13.2, KRTAP8-3P, RP11-200A13.3,
RP4-775D17.1, AC005626.3, TSEN15P3, RP11-121C1.1, GXYLT1P1, RP11-463M14.1, RP11-683L23.6, TAAR7P, PGBD4P5, RP3-354N19.1, RP11-359P14.3, MTND4LP26, IGHVIII-26-1, IGLV3-15, RPS27P18, RP11-378N18.1, AP001506.1, RP11-89K18.1, IGHVIII-11-1, AC114755.2, CTD-2351A8.1, LL22NC03-84E4.11, IGKV3-31, SNRPGP6, AF196972.10,
RP4-657M3.2, RP11-350G8.4, RP11-468N14.3, RP11-118M12.1, FOXI3, RP11-358N4.5, HPRT1P3, OR10AF1P, AC005794.1, RP11-248E9.4, AC004866.1, OR4X7P, RP11-432M8.10, HCFC2P1, OR5AL2P, AC087499.8, RP11-65E10.1, RFPL4AP7, AC137675.1, UBE2V1P10, RPL34P29, AL355480.2, AC135999.2, MRPS17P3, COX5BP8,
RP11-129I12.3, RPS28P1, RP11-213N20.1, RP11-609L23.3, RP11-567B20.1, RP13-34L8.8, RP4-655L22.5, IGLV3-7, RP11-449J3.3, AC027124.3, RNF138P2, RP11-492L8.1, IGHVIII-67-4, IGLV3-31, MED28P6, AC005176.1, RP11-359P18.5, RP11-654C22.1, MTATP6P30, RP11-215I16.1, AC107399.1, RP11-726G23.8, SOCS5P1, KRTAP8-2P, GS1-388B5.6,
AP000859.4, RP5-1014O16.1, RP11-368E13.1, RP11-529A4.5, RP11-443C10.3, RP11-448N11.3, RP11-284L19.1, RP11-593P24.4, TUBGCP5, RP11-5C23.4, RP13-34L8.7, RP5-905H7.4, RP11-76H14.5, RP11-273P3.1, RP11-80F22.16, RAC1P8, AC078974.2, RP5-866L20.2, RP1-249C1.1, CTD-2060F24.1, MTCO3P46, RP11-175M2.1, RP11-296L20.1, RP11-161P17.2, RP11-139F9.1,
RP11-790L1.3, CTD-2336O2.4, TIMM9P3, RP11-415H23.4, PRELID3BP2, RP11-163I18.2, RP11-475F14.1, OR8K2P, RP11-510N19.3, IGHVIII-67-3, CTD-2537L20.1, RP5-964H19.4, RP11-148O7.2, RP11-29A2.1, IGKV2D-19, IGHV3-50, TRIAP1P1, SCGB1D5P, RP13-324D24.1, KRT19P6, RP11-408E5.8, RP11-960H2.1, VN1R105P, RP11-1437A8.7, RP11-23E10.7,
AC053503.2, RP11-468N14.8, SS18L2P2, RP11-745K9.2, AC010518.3, LCE3B, RP11-56O18.1, RP11-665E10.3, RP11-429G17.2, RP11-490P13.2, RP11-1437A8.2, RP11-812E19.13, RP5-1193P9.2, RP11-296C13.1, IGHVIII-5-1, IGHVIII-67-2, RP11-395E19.5, CTD-3073N11.7, RP5-1077B9.5, MTCO1P56, RP11-768G3.1, OR1AC1P, RP11-483E23.10, RP5-891H21.1, RP6-166C19.22
